GO term: multivesicular body sorting pathway
Species: Aspergillus nidulans FGSC A4
Database: Gene Ontology annotations
Description: A vesicle-mediated transport process in which transmembrane proteins are ubiquitylated to facilitate their entry into luminal vesicles of multivesicular bodies (MVBs); upon subsequent fusion of MVBs with lysosomes or vacuoles, the cargo proteins are degraded.
Identifier: GO:0071985
Parent terms: is a vesicle-mediated transport
Child terms with annotated genes: endosome transport via multivesicular body sorting pathway (23)
Aspect: biological process
Evidence codes: IEA electronic annotation

Genes annotated directly (2):
- ANIA_03061 (AAA family ATPase VPS4): involved in, IEA
- ANIA_07106 (ESCRT-II subunit protein SNF8): involved in, IEA

Further genes annotated to more specific terms (21):
ANIA_00255, ANIA_00777, ANIA_00831, ANIA_01365, ANIA_03003, ANIA_05632, ANIA_05710, ANIA_05972, ANIA_06544, ANIA_06546, ANIA_06898, ANIA_06920, ANIA_07037, ANIA_07310, ANIA_09396, ANIA_10129, bro1, hse1, hulA, snf7, vps27
